Organism: Homo sapiens
Source: Harmonizome dataset HMDB Metabolites of Enzymes
Set type: metabolite
Association: protein-metabolite associations by manual literature curation
Measurement: association by literature curation

Genes (34):
- APOA1 (apolipoprotein A1)
- APOA4 (apolipoprotein A4)
- APOA5 (apolipoprotein A5)
- APOB (apolipoprotein B)
- APOC3 (apolipoprotein C3)
- APOE (apolipoprotein E)
- CD36 (CD36 molecule (CD36 blood group))
- CEL (carboxyl ester lipase)
- CES1 (carboxylesterase 1)
- CETP (cholesteryl ester transfer protein)
- CPT1A (carnitine palmitoyltransferase 1A)
- CPT1B (carnitine palmitoyltransferase 1B)
- CPT2 (carnitine palmitoyltransferase 2)
- DGAT1 (diacylglycerol O-acyltransferase 1)
- DGAT2 (diacylglycerol O-acyltransferase 2)
- LIPA (lipase A, lysosomal acid type)
- LIPC (lipase C, hepatic type)
- LIPE (lipase E, hormone sensitive type)
- LIPF (lipase F, gastric type)
- LIPG (lipase G, endothelial type)
- LPL (lipoprotein lipase)
- MGLL (monoglyceride lipase)
- MOGAT1 (monoacylglycerol O-acyltransferase 1)
- MOGAT2 (monoacylglycerol O-acyltransferase 2)
- MOGAT3 (monoacylglycerol O-acyltransferase 3)
- MTTP (microsomal triglyceride transfer protein)
- P4HB (prolyl 4-hydroxylase subunit beta)
- PLB1 (phospholipase B1)
- PNLIP (pancreatic lipase)
- PNLIPRP1 (pancreatic lipase related protein 1)
- PNLIPRP2 (pancreatic lipase related protein 2 (gene/pseudogene))
- PNPLA3 (patatin like domain 3, 1-acylglycerol-3-phosphate O-acyltransferase)
- PNPLA4 (patatin like domain 4, phospholipase and triacylglycerol lipase)
- SLC27A1 (solute carrier family 27 member 1)

Set: TG(20:4(5Z,8Z,11Z,14Z)/22:1(13Z)/20:4(8Z,11Z,14Z,17Z))
Link: http://www.hmdb.ca/metabolites/HMDB54161
